Gene list: positive regulation of epidermis development
Species: Homo sapiens
Database: Harmonizome dataset GO Biological Process Annotations 2023
Description: Any process that activates or increases the frequency, rate or extent of epidermis development. (Gene Ontology, GO_0045684)
Link: http://amigo.geneontology.org/amigo/term/GO_0045684
Set type: biological process
Association: gene-biological process associations from curated gene annotations
Measurement: association by literature curation

Genes (10):
BMP4 ELAPOR2 IL20 KDF1 KRT10 KRT2 SFN SFRP4 SULT2B1 TMEM79
